CDX4 (caudal type homeobox 4)
Homo sapiens, ChEA3 tissue library, lung

Content: genes co-expressed with the factor in samples of this tissue

Co-expressed genes (300):
SIAH1P1, RP11-89A16.1, SOCS2P1, CTD-2117L12.3, RRM2P4, RP11-164A6.1, INSL5, AC002486.2, MRPS11P1, DUX4L12, RP11-407N17.2, VN1R78P, MTATP6P23, RP11-467M13.3, KRTAP13-3, XKRYP7, OR5G1P, XPO6P1, LELP1, OR5F2P, GOLGA2P2Y, CTBP2P5, VDAC1P7, FRG2DP, RP11-8L8.1,
RP13-177J6.4, CRIPTOP4, RP11-656A10.1, SERPINA7P1, RP11-292I17.1, RP11-97N10.1, KRTAP3-3, RP4-551E13.2, RP4-800O15.3, RP11-19P22.2, AP000648.6, RP11-962G15.2, KRTAP6-1, RP11-468N14.09, RP11-393N21.1, RP11-435O11.5, RP11-697E23.1, SNRPGP19, HSPA8P17, AL591704.9, RP11-15J23.1, RP11-200A13.3, ZFYVE9P2, RP11-752P2.1, PRSS3P3,
RCC2P1, AC012497.2, CR769776.3, RP11-362I1.2, OR4F6, OR2M2, RP11-252C24.2, RP11-810F22.1, RP5-905H7.7, OR6C66P, RP11-420H19.1, HTR3D, RP1-53C18.3, OR4N5, VN1R25P, OR7E28P, OR9I2P, TP53TG3HP, RP11-51I5.1, LSM3P5, RP11-137P24.5, KRTAP23-1, AC000077.2, ARHGAP42P1, RP11-149P14.1,
ARL2BPP3, TPD52L3, ZNF736P7Y, OR52E1, OR51M1, RPL23AP88, PIP5K1P1, RP11-478H13.4, MTND3P7, RPL35AP, CH17-262O2.1, RP11-229C3.4, OR52Y1P, CTSLP4, AC010468.3, RP11-497J7.2, MKNK2P1, RNGTTP1, YPEL5P1, DMRT3, OR2J3, CTC-326K19.6, RP4-593A12.1, OR2L1P, OR4N1P,
CCNHP1, RP5-945F2.1, RP11-18O11.2, RP11-846F4.10, RP11-710N8.3, RP11-123J14.4, STSP1, OR1L3, AC007322.3, OR8I2, AC016991.1, TCP11X3P, TAAR6, GS1-590J6.2, RP11-548K12.5, RPSAP33, MTCO3P4, RP3-450M14.1, OR5P1P, AC009517.2, GXYLT1P5, RP11-1217F2.19, OR4X1, POTEB, RP11-266E8.2,
RP11-629O4.1, RP3-406C18.2, SLX9P3, OR1L1, MTND1P27, RP11-374M1.10, C2orf66, OR4C16, OFD1P8Y, TFAMP2, DDX43P1, RPL31P56, ZNF736P3Y, RP11-14J7.7, RP11-533K11.1, VN1R3, RPSAP39, OR2T11, RP11-757O6.7, DNM1P17, PCDHA14, CRIP1P2, LAPTM4BP1, PRM2, TOMM22P3,
RP11-432M8.3, PAXBP1P1, ARL2BPP5, AL050303.12, CTB-25J19.1, RP4-808O4.2, ATP5PBP2, SCP2D1, CTD-2151A2.2, OR5AN2P, RP11-350G8.4, HNRNPDLP1, OR6C6, OR5M11, HPRT1P3, AC084121.14, ADAM21P1, AC007253.1, DUTP3, PSMA8, RD3L, XXBAC-BPG13B8.11, CTD-2210A23.1, RP11-1267H10.2, IGLVI-68,
OR4A40P, RP11-280K24.6, KB-1125A3.10, AC009480.4, RAB9AP4, AKIRIN2P1, CKAP2P1, OR5B3, UBQLN4P2, RP11-249L12.1, RP11-80F22.16, SERPINA12, RP11-25P11.2, AC079325.6, RP11-107C10.1, RP11-77B22.1, KRTAP13-5P, RP11-812E19.5, OR5AP1P, OR10D1P, MRPS33P4, PDLIM1P1, OR52A4P, GU182343.1, RP11-529I21.2,
CTC-422A18.1, MAGEA13P, OR4C15, RP11-616M22.9, MTCYBP5, MTND5P3, AC018880.2, MAS1LP2, PSMC1P6, OR4D2, WFDC10B, OR5D14, AC006116.14, ZNF886P, IGKV1D-43, OR2Z1, OR4A9P, ASB10, DEFB127, OR4A42P, OR7E25P, RP11-166J5.1, CTD-2057J6.1, RP11-521P1.1, MTCO2P4,
OR5M9, MTCYBP17, RP11-321L2.3, KRT18P46, AC136612.1, RARRES2P2, RPS12P15, CTD-2011G17.1, POM121L2, OR11G1P, LARP1BP3, HMGB1P36, MTND2P30, USP9YP26, VN1R68P, TRIM51G, OR2B2, RP11-4M23.7, SUMO1P2, RP11-745I13.1, CNOT7P2, PRAMEF20, RP11-760D2.10, RP11-392L5.2, RP11-643A5.1,
DNAJC19P4, GAPDHP14, CDY6P, CDC14C, NEK2P2, GRPEL2P3, TCL1A, GLYCAM1, XXBAC-BCX105D18.9, RP1-229K20.8, RP11-79L9.2, RPS19P6, OR8B8, CTB-31N19.4, TAS2R1, SERPINC1, OR5BD1P, OR4D10, RP11-1365D11.1, COX6A1P3, RP5-862K6.4, ADARB2, MAN1A2P1, RPS4Y2, RP11-643N23.1,
VN1R110P, RP1-39G22.4, RP11-498M14.1, RP4-801G22.3, AC106901.1, H1-6, RP11-17M15.4, AC097711.1, CTC-459F4.7, CTB-23I7.1, OR7A3P, RP11-25C15.1, RP11-79C23.1, CTD-3051L14.13, CICP23, TTC39DP, SLC45A2, CTD-2545M3.6, AC016561.1, RP11-690C23.5, OR2B6, TMSB4Y, ZNRF4, MUSTN1, TBC1D3P6
